Organism: Macaca mulatta
Source: Gene Ontology annotations
Aspect: molecular function
Evidence codes: IEA electronic annotation

Genes annotated directly (3):
- ING3 (inhibitor of growth family member 3): enables, IEA
- KAT6A (lysine acetyltransferase 6A): enables, IEA
- KAT7 (lysine acetyltransferase 7): enables, IEA

Genes annotated directly: contributes to, IEA (7):
BRD1, BRPF1, BRPF3, ING4, JADE1, KAT8, MEAF6

GO term: histone H4K5 acetyltransferase activity
Catalysis of the reaction: acetyl-CoA + histone H4 L-lysine (position 5) = CoA + histone H4 N6-acetyl-L-lysine (position 5).
Identifier: GO:0043995
Synonyms: histone acetylase activity (H4-K5 specific); histone acetyltransferase activity (H4-K5 specific); histone lysine N-acetyltransferase activity (H4-K5 specific)
Parent terms: is a histone H4 acetyltransferase activity
